# embryonic foregut morphogenesis (GO:0048617)

Organism: Danio rerio
Source: FishEnrichr library GO Biological Process GeneRIF Predicted zscore
Set type: genes predicted for the term from their co-expression with genes already linked to it

Genes (110):
actl6a alcamb apela arf1 arf5 atoh1a bmp2b carm1 ccndx cdkn1ca cdx4 cers2b col9a1b crabp2a crabp2b cyp26c1 cyp2aa9 dbx1b dhfr dla dld dpy30 e2f7 efnb2b egf
elavl1a entpd5a etv5b ewsr1a fbl fgf10b fgf3 fgf8a foxc1a frem1b fzd7a fzd8a gar1 gata2a gbx2 gfi1aa gli1 gli2a gli2b gpc4 greb1 hdac1 her1 her2 her8a
hes1 hes3 hey1 hoxb1a hoxd4a hspb1 id1 igf2bp1 ihhb irx7 lama1 lamb1a meox1 msgn1 myf5 neurog1 nkx2.7 nkx6-1 nog1 nop10 olig4 otol1a otx2a pax2a pax3b
pcdh18b pcna pcsk5a plod1a qkia rasl11b rax rbm24a ripply1 ruvbl2 s100s sae1 sec31a selenoh selenon serpinh1b sfrp1a shhb six1b slc17a8 smarca4a smo snai1a sox11a sox19a
sox21a ssrp1a sulf1 tbxta tcf7l1a tnnt2c utp25 vangl2 wnt5b yap1
